Organism: Mus musculus (genes given as human orthologs)
Source: Harmonizome dataset ChEA Transcription Factor Binding Site Profiles
Set type: transcription factor binding site profile
Association: gene-transcription factor binding site profile associations from low-throughput or high-throughput transcription factor functional studies
Measurement: association by data aggregation

Genes (1834):
A1BG, AANAT, AARSD1, ABAT, ABCA13, ABCA5, ABCC1, ABCC4, ABCD2, ABLIM2, ABLIM3, ABR, ABRA, ACADL, ACAP2, ACOD1, ACSS3, ACTB, ACTL7B, ACTN4, ACTR2, ACVR2A, ADA, ADAM17, ADAM19,
ADAM7, ADAMTS15, ADAMTS5, ADAMTS7, ADAMTS9, ADAR, ADCK1, ADCY1, ADCY5, ADCYAP1R1, ADGRF5, ADGRL2, ADGRL3, ADO, ADORA3, ADRA1B, ADRA1D, ADRB2, ADSL, AFDN, AFF3, AFG2A, AGK, AGMAT, AGO1,
AGO4, AGPS, AGTR1, AHR, AHSA2P, AK7, AKAP1, AKAP11, AKAP6, AKIRIN2, AKNA, AKR1D1, AKT3, ALCAM, ALDH18A1, ALDH3B1, ALG14, ALOX5, ALX4, AMN1, AMPH, ANGEL1, ANGPT1, ANK3, ANKIB1,
ANKRD44, ANO4, ANO6, AP1S3, AP3M1, APAF1, APBA2, APH1B, APOB, APOD, APP, APPBP2, AQR, ARAP2, ARHGAP15, ARHGAP18, ARHGAP21, ARHGAP24, ARHGAP26, ARHGAP28, ARHGAP39, ARHGAP5, ARHGEF12, ARHGEF28, ARHGEF3,
ARHGEF37, ARHGEF7, ARID3B, ARID4A, ARL4A, ARL6IP1, ARL6IP5, ARMCX1, ARMCX2, ARSI, ARSJ, ASAH1, ASAH2, ASS1, ATE1, ATF1, ATF6, ATG4C, ATMIN, ATOH1, ATOH8, ATP10A, ATP1B3, ATP6V0E1, ATP8B1,
ATP9B, AUH, AVEN, AXIN1, AZI2, AZIN1, B3GALT1, B3GALT5, B4GALT1, B4GALT5, B4GALT6, BACH1, BAG1, BANP, BARD1, BASP1, BBOX1, BBS10, BBX, BCAR3, BCAT1, BCL10, BCL2, BCL9, BCOR,
BEND5, BET1, BHMT, BIN1, BIN3, BIRC2, BLOC1S5, BMAL1, BMP2, BMP3, BMP4, BMP8A, BMPER, BMPR2, BPNT2, BRD4, BRF1, BRINP1, BRIX1, BTBD9, BTD, BTF3, BTG1, BTG3, BTRC,
BUB3, BZW1, C1QTNF7, C1QTNF9, CA2, CA6, CA8, CABLES1, CACHD1, CACNA1B, CACNA1D, CACNA2D3, CACNB2, CACNG3, CACNG5, CADM1, CADM2, CADM3, CALHM6, CALU, CAMK2D, CAMKK2, CAPN5, CAPNS2, CAPZA3,
CARMIL1, CASK, CASP8AP2, CASTOR2, CAVIN2, CAVIN4, CBFA2T2, CBLB, CBLN2, CBLN4, CBX5, CBX7, CBY2, CCDC32, CCDC68, CCDC7, CCDC82, CCDC85A, CCKAR, CCL25, CCL28, CCNB2, CCND2, CCNG2, CCNH,
CCNY, CCR5, CCSER1, CD180, CD24, CD28, CD2AP, CD300LF, CD44, CD55, CD81, CD83, CD8A, CDC27, CDC37L1, CDC42, CDC42BPA, CDC42SE2, CDC5L, CDC7, CDCA7, CDH1, CDH10, CDH11, CDH19,
CDH2, CDH6, CDH8, CDK14, CDK19, CDK5RAP1, CDK5RAP2, CDKN2B, CDS2, CDV3, CDYL, CELF2, CEMIP2, CENPC, CENPF, CENPK, CERK, CETN3, CFAP20, CFLAR, CGA, CGNL1, CHAC1, CHAC2, CHCHD3,
CHCHD6, CHD1, CHD6, CHRD, CHRM3, CHRNA7, CHST11, CHST9, CHSY1, CHUK, CITED2, CKMT2, CLDN11, CLEC14A, CLINT1, CLIP1, CLIP4, CLRN3, CLSTN2, CLVS1, CMTM7, CNOT4, CNTLN, CNTN3, CNTN6,
CNTNAP4, CNTNAP5, COA5, COG6, COL14A1, COL2A1, COL4A1, COL5A2, COMMD10, COMMD8, COP1, COQ3, CORIN, COXFA4, CPA6, CPD, CPE, CPEB4, CPLX2, CPM, CPN1, CPNE4, CPOX, CPPED1, CPS1,
CPVL, CRABP1, CRADD, CRB2, CREB3L2, CREB5, CRHR2, CRIM1, CRISP1, CRNKL1, CRPPA, CRTAM, CRTAP, CRX, CSGALNACT1, CSMD1, CSN1S1, CSNK1G2, CSNK1G3, CSRP1, CSRP3, CTDP1, CTDSPL2, CTH, CTNNA2,
CUBN, CUL1, CUL3, CXCL11, CXCL13, CYB561, CYB5D2, CYFIP2, CYLD, CYP1A1, CYP51A1, CYP7B1, CYRIA, CYTH3, CYYR1, DAAM1, DAB1, DAB2, DAD1, DAPK1, DAPL1, DARS1, DCAF10, DCAF5, DCAF8,
DCAKD, DCBLD2, DCC, DCHS1, DCLK1, DCLK2, DCLK3, DCN, DCP2, DCUN1D1, DCX, DDHD1, DDO, DDX1, DDX10, DDX18, DDX20, DDX59, DENND1A, DERL1, DET1, DEUP1, DGKI, DGUOK, DHRS4,
DHX35, DHX36, DIMT1, DIO2, DIP2A, DIP2C, DISP2, DKK3, DLAT, DLEU7, DLGAP2, DLGAP3, DMAP1, DMD, DMRT1, DMRTA2, DMRTB1, DNAAF5, DNAI4, DNAJB8, DNAJB9, DNAJC12, DNAJC15, DNAJC27, DNAJC6,
DNASE1L3, DNM3, DNMT3A, DOK6, DPF3, DPH6, DPP10, DPP6, DPY19L1, DPY19L3, DPYD, DPYS, DPYSL3, DPYSL5, DSCAM, DSTN, DTWD2, DUSP10, DUSP14, DUSP21, DUSP4, DYNC1I1, DYNC1I2, DYNLRB2, DYNLT5,
DYRK2, E2F1, E2F3, EBAG9, EBF3, EEA1, EEF1E1, EEPD1, EFCAB10, EFCAB3, EFCAB9, EFEMP1, EFHC1, EFHD2, EFL1, EFNA5, EFNB2, EFNB3, EFR3A, EGFL6, EGLN3, EHHADH, EID1, EIF1AX, EIF1B,
EIF2AK1, EIF2B2, EIF3H, EIF4E3, EIF4G2, EIF4G3, EIPR1, ELAC2, ELAVL2, ELAVL4, ELF5, ELFN1, ELK3, ELMO1, ELOB, ELOVL2, ELOVL6, EMB, EMC2, EMILIN3, ENO4, ENPP6, ENTPD7, EPB41L3, EPB41L4A,
EPB41L4B, EPC2, EPDR1, EPHA3, EPHA4, EPHA5, EPHA7, EPHB3, EPSTI1, ERBB3, ERBB4, ERCC8, ERRFI1, ESAM, ETS1, ETV1, ETV5, EVA1A, EVA1B, EXO1, EXOC3, EXOC6, EXOSC9, EXT1, EZH1,
EZR, F2, FABP2, FAF1, FAH, FAM107B, FAM174A, FAM185A, FAM3C, FAM43A, FAM53B, FAM76B, FAM91A1, FANCL, FAR1, FAT4, FBN2, FBXO11, FBXO33, FBXO8, FBXW7-AS1, FCHSD1, FCSK, FEZ1, FGD3,
FGD4, FGF12, FGF7, FGFR2, FGGY, FHDC1, FIGN, FLNB, FLRT2, FLRT3, FMO9P, FNDC3A, FNDC3B, FNTB, FOLH1, FOS, FOXB1, FOXG1, FOXJ3, FOXO1, FOXQ1, FREM1, FRMD3, FRS2, FSHR,
FSIP1, FSTL4, FTMT, FUT8, FUT9, FXN, FYTTD1, FZD1, FZD2, FZD8, G2E3, GABARAPL1, GABBR2, GABRG3, GADD45A, GADD45G, GALC, GALNT17, GALNT3, GALNT5, GALNT9, GAP43, GAS2, GAS7, GASK1B,
GATA3, GATA6, GATD1, GATM, GBA3, GBE1, GCA, GCH1, GDF6, GDF7, GDNF, GDPD1, GEMIN6, GFPT1, GFRA1, GFRA2, GFRA4, GGH, GHR, GJA1, GK2, GLDN, GLI2, GLI3, GLRB,
GLRX3, GMDS, GMNN, GMPR, GNA12, GNA14, GNAO1, GNAQ, GNG13, GNL3, GNPDA2, GNS, GOLIM4, GORASP2, GPAM, GPAT3, GPATCH2, GPBP1L1, GPC4, GPC5, GPD2, GPHB5, GPM6B, GPR141, GPR149,
GPR151, GPR158, GPR20, GPR37, GPR61, GPR63, GPR68, GPR85, GPT2, GPX7, GRAMD2B, GRB14, GRHPR, GRIA2, GRIA3, GRID2, GRIK1, GRIK2, GRIN3A, GRIP1, GRM7, GRXCR2, GSAP, GSDMC, GTF2E2,
GTF2H1, GULP1, GZMK, HACE1, HADHA, HAO1, HAPLN1, HARS1, HAS2, HCN1, HCN4, HCRTR2, HDAC2, HDGFL1, HEATR6, HEMK2, HERC2, HES1, HEXA, HEYL, HIPK3, HIVEP3, HMGA2, HMGB1P1, HNF4G,
HNRNPA2B1, HNRNPH1, HOOK1, HRH4, HS3ST1, HS3ST6, HSD17B3, HSF2, HSPA12A, HSPA4L, HSPA5, HSPA8, HTR1A, HTR1B, HTR1F, HTR2A, HTR2B, HTR7, HUS1, ICE2, ID2, ID4, IDI1, IER5, IFT70A,
IGF1R, IGFBP7, IGSF11, IHH, IL16, IL1R1, IL1R2, IL1RAP, IL22RA1, IL33R, IL6R, IL6ST, IMP4, IMPG1, INHBA, INO80D, INPP4B, INPP5D, INTS10, INVS, IPCEF1, IPPK, IQSEC3, IRAK1BP1, IRF2,
IRF4, IRS1, IRX1, IRX4, IRX5, IRX6, ITGA1, ITGA11, ITGA4, ITGA8, ITGAL, ITGB6, ITGB8, ITPR3, ITPRID2, IVNS1ABP, JAG1, JAK1, JAK2, JAKMIP3, JAM2, JAM3, JKAMP, JPH1, JRKL,
KALRN, KANK4, KCNA10, KCNA3, KCNE2, KCNE4, KCNH5, KCNH8, KCNIP2, KCNIP4, KCNJ12, KCNJ2, KCNJ3, KCNJ5, KCNK2, KCNK9, KCNMA1, KCNN2, KCNRG, KCNS2, KCNV1, KHDRBS2, KHDRBS3, KIDINS220, KIF13B,
KIF16B, KIF1B, KIF20B, KIF5B, KIF5C, KIRREL3, KLF12, KLF13, KLF15, KLF7, KLHL14, KLHL29, KRT18, KRTAP13-2, KRTAP7-1, LAP3, LARGE2, LATS2, LAYN, LBP, LBR, LCA5, LDB2, LDHAL6B, LEF1,
LEMD3, LETMD1, LGR4, LHFPL1, LHFPL2, LIFR, LIMCH1, LIN28A, LIPI, LIPN, LMCD1, LMNA, LMNB1, LMO4, LMO7, LNPEP, LNX1, LONP2, LPAR4, LRATD1, LRCH1, LRFN5, LRP11, LRP1B, LRP2,
LRPAP1, LRRC1, LRRC17, LRRC4, LRRC40, LRRC4C, LRRC55, LRRC7, LRRFIP2, LRRK1, LRRN3, LRRTM1, LRRTM2, LRRTM4, LYPD1, LYPLAL1, LYST, LYZL1, LZTS1, MAB21L2, MACROH2A1, MAF, MAFB, MAGED1, MAGI3,
MAN2A1, MANBA, MAOA, MAOB, MAP2, MAP2K6, MAP3K1, MAP4K4, MAPK3, MAPRE1, MARCHF1, MARCHF5, MARF1, MARK1, MAT2B, MB21D2, MBD2, MBNL1, MBP, MC2R, MCOLN3, MCTP2, MDFIC, MDGA2, MECOM,
MED28, MED8, MEGF10, MEGF9, MEI4, MEIS1, MEIS2, MEMO1, METAP2, MEX3B, MEX3C, MFAP3, MFHAS1, MGAT4A, MGAT4C, MGAT5, MIB1, MICAL2, MICU3, MID2, MIOS, MIR100, MIR124-2, MIR137, MIR138-1,
MIR190A, MIR205, MIR21, MIR218-1, MIR3120, MIR32, MIR331, MIR346, MIR551B, MIR568, MIR592, MIR598, MIR708, MIR761, MIR802, MIR873, MIR874, MIR876, MIR9-2, MIRLET7I, MIS18BP1, MITF, MKRN1, MLLT10, MMD,
MME, MOB1B, MOB2, MOBP, MOCS2, MOGAT1, MON1B, MORC3, MPDZ, MPG, MPO, MPRIP, MREG, MRPL17, MRPS15, MSC, MSRB2, MTHFD1L, MTHFS, MTMR10, MTPN, MTR, MTUS1, MUC13, MUC15,
MYC, MYCBP2, MYCT1, MYLIP, MYO10, MYO1D, MYO1E, MYO5A, MYOT, NACC1, NAP1L4, NARS2, NAV3, NCALD, NCAM1, NCAM2, NCAPD3, NCEH1, NCK2, NCOA1, NCOA2, NCS1, NDFIP2, NDST3, NDST4,
NDUFB2, NDUFS4, NDUFS5, NDUFV3, NECAB1, NECTIN3, NEDD4L, NEGR1, NEIL3, NEK1, NEK11, NETO1, NEURL1, NEURL1B, NEURL2, NEUROD6, NF1, NFASC, NFIA, NFIL3, NFKBIZ, NFYC, NIBAN1, NID2, NIPAL2,
NKX2-2, NKX6-1, NKX6-2, NLGN1, NLK, NLN, NMBR, NMD3, NMT2, NMUR2, NNMT, NOD1, NODAL, NOL10, NOL4, NOTCH2, NOX3, NPAS1, NPFFR2, NPHP3, NPM1, NPY, NPY2R, NR1H4, NR1I2,
NR2C2, NR2F1, NR2F2, NR3C1, NR3C2, NR4A2, NRBF2, NRCAM, NRDC, NRF1, NRG1, NRIP3, NRP1, NRSN1, NRXN1, NRXN3, NSG1, NSMCE2, NT5DC3, NTM, NTN1, NTRK3, NUAK1, NUDT12, NUP155,
NUP160, NUP35, NXPH1, ODF1, OGA, OLFM3, OLFM4, OLFML2A, OLIG1, OPCML, OPHN1, OPN5, OPRM1, ORAI2, OSBP2, OSBPL9, OSR1, OSR2, OSTF1, OSTN, OXCT1, OXGR1, OXR1, OXSM, P2RX2,
P2RY12, PABIR1, PABPC3, PABPC5, PACRG, PAFAH1B2, PAICS, PAK2, PAK5, PALM, PALM2AKAP2, PAM, PAPOLA, PAPOLB, PAPSS2, PAQR3, PAQR5, PARD3B, PARD6G, PAWR, PAX1, PAX7, PBX1, PBX3, PCCB,
PCDH17, PCDH18, PCDH20, PCDH7, PCDH9, PCDHGC5, PCNX1, PCSK1, PCSK9, PCTP, PCYT1B, PDAP1, PDE1A, PDE1C, PDE3A, PDE4B, PDE4D, PDE5A, PDE6A, PDE7A, PDHX, PDIA2, PDK4, PDLIM1, PDLIM3,
PDLIM5, PDSS2, PEMT, PENK, PEX11G, PEX12, PEX2, PFKM, PGAP1, PGR, PHACTR2, PHEX, PHF11, PHF14, PHKB, PHLPP1, PHTF1, PHTF2, PHYHIPL, PIAS1, PIAS2, PIGQ, PIGT, PIK3AP1, PIK3C3,
PIK3R1, PIP4P2, PITPNB, PKIA, PKN2, PLB1, PLCB1, PLCB4, PLCD4, PLCH1, PLCL1, PLEKHG1, PLEKHH1, PLG, PLIN2, PLK2, PLOD2, PLPP3, PLPP4, PLPP7, PLPPR1, PLPPR4, PLPPR5, PLS1, PLSCR4,
PLTP, PLXDC2, PLXNA2, PLXNB3, PLXND1, PMAIP1, PMFBP1, PODXL, POFUT2, POLDIP3, POLE4, POLL, POLR1A, POLR2E, POLR3B, POSTN, POT1, POU1F1, POU2AF1, POU2F1, POU3F3, POU3F4, POU5F2, PPA2, PPCDC,
PPFIBP1, PPIC, PPIL4, PPM1B, PPP1CC, PPP1R12A, PPP1R15B, PPP1R17, PPP1R1C, PPP1R9A, PPP2R1B, PPP2R2A, PPP2R2D, PPP2R3A, PPP2R3C, PPP3CA, PPP3CB, PPP4R2, PPP6C, PRAG1, PRDM2, PRELID3A, PREX2, PRG4, PRIM2,
PRKACB, PRKCA, PRKCE, PRKN, PRLHR, PROKR2, PRPF18, PRPF40A, PRPS1, PRR5L, PRRG1, PRRG4, PRSS23, PSAPL1, PSAT1, PSEN1, PSEN2, PSMD10, PSME3IP1, PSMG4, PTAFR, PTCH1, PTCHD1, PTEN, PTGFRN,
PTGR3, PTGS1, PTH2R, PTN, PTPN12, PTPN4, PTPRM, PTPRT, PTX3, PURB, PURG, PWWP2B, QTMAN, RAB12, RAB18, RAB28, RAB32, RAB6B, RABGAP1L, RAC1, RAD23B, RAD51D, RALGPS2, RAMP3, RANBP17,
RANBP6, RAP1A, RAP1GDS1, RAP2A, RAPGEF2, RAPGEF5, RARS1, RASA1, RASAL2, RASGEF1C, RASGRP1, RASGRP3, RBKS, RBM22, RBM25, RBM4, RBPJ, RCN1, RECK, RECQL, REEP3, RELL1, RELN, REV3L, RFC3,
RFK, RFX3, RGMA, RGR, RGS14, RGS7BP, RHCG, RHOH, RHOQ, RIC8B, RIMBP2, RIOK2, RIOX2, RIPK2, RIT2, RNASE2, RNASEL, RND3, RNF121, RNF13, RNF138, RNF144A, RNF144B, RNF152, RNF166,
RNF217, RNF24, RNF32, RNPC3, ROBO1, ROBO2, ROCK1, RORA, ROS1, RPE, RPE65, RPIA, RPL38, RPRM, RPS17, RPS27, RPS29, RPS4Y2, RPS6KA2, RPTOR, RPUSD4, RRAGA, RRM1, RRN3, RRS1,
RSBN1L, RSU1, RTKN2, RTN4, RTTN, RUNX2, RWDD3, RXRG, RYBP, S100A11, SACM1L, SAE1, SAMD3, SAMD4A, SAMD5, SARS1, SAT1, SCAF8, SCEL, SCFD1, SCFD2, SCHIP1, SCIN, SCN10A, SCRG1,
SCRN3, SEC14L5, SEC23A, SEC61A1, SEC61G, SECISBP2L, SEMA3A, SEMA3C, SEMA3E, SEMA4C, SEMA5A, SEMA6D, SEPTIN7, SEPTIN8, SERINC5, SERTAD4, SESN3, SESTD1, SETD5, SEZ6L, SFTPD, SGCD, SGK1, SGMS1, SGMS2,
SGSM3, SH2B2, SH2D3C, SH2D4A, SH2D4B, SH3BP4, SH3GLB1, SHANK2, SHISA2, SHISA3, SHISA6, SIAH1, SIAH2, SIAH3, SIKE1, SIL1, SIPA1L1, SIPA1L3, SKIC8, SLAIN2, SLC10A2, SLC14A2, SLC16A7, SLC17A6, SLC18A1,
SLC18A2, SLC1A1, SLC1A3, SLC1A4, SLC22A23, SLC24A2, SLC24A5, SLC25A1, SLC26A7, SLC2A2, SLC30A1, SLC30A5, SLC30A7, SLC35A5, SLC35H1, SLC37A1, SLC38A1, SLC38A9, SLC39A11, SLC41A2, SLC44A1, SLC44A3, SLC45A1, SLC48A1, SLC4A3,
SLC5A3, SLC67A2, SLC6A1, SLC6A15, SLC6A8, SLC75A1, SLC7A11, SLC7A9, SLC8A3, SLC9B2, SLC9C1, SLCO3A1, SLCO4C1, SLF1, SLFNL1, SLIT2, SLIT3, SLITRK1, SLITRK5, SLITRK6, SMAD2, SMARCAL1, SMARCE1, SMC5, SMURF2,
SNAPC1, SND1, SNN, SNRK, SNRPB, SNTB1, SNTN, SNX18, SNX19, SNX30, SNX7, SOCS1, SOCS2, SOD1, SORCS3, SORL1, SOS1, SOS2, SOX10, SOX11, SOX13, SOX2, SOX6, SP4, SP8,
SPACA1, SPATA13, SPATA2, SPATS2L, SPC25, SPINK13, SPINK8, SPOCK3, SPON1, SPP2, SPRED2, SPRY1, SPRY2, SPTAN1, SPTLC3, SQOR, SREK1, SRGAP2, SRP72, SRPK2, SRSF4, SSPN, SST, SSU72, SSX2IP,
ST6GAL1, ST7, ST8SIA2, ST8SIA4, STAG1, STAG2, STAM, STARD13, STARD3NL, STIM2, STK11, STK17B, STK32A, STK39, STK40, STOML3, STON1, STRAP, STX11, STX17, STX6, STX8, SUCLA2, SUCLG2, SULT1C2,
SULT2A1, SV2C, SWAP70, SYNPO2, SYNPR, SYPL1, SYT1, SYT13, SYT8, SYTL3, TACC1, TACC2, TACC3, TACR3, TAF13, TAF2, TAFA4, TANC2, TANK, TARS1, TAX1BP1, TBC1D10A, TBC1D14, TBC1D2, TBC1D21,
TBC1D5, TBCC, TBCEL, TBL1X, TBL1XR1, TBX18, TBX2, TBX3, TBX5, TCEA1, TCERG1L, TCF12, TCP11L1, TDRD3, TEAD1, TECRL, TECTA, TECTB, TENM2, TENM4, TENT4A, TENT5A, TENT5C, TET1, TFAP2A,
TFDP2, TFEC, TFPI2, TGDS, TGFB2, TGFBR2, TGFBR3, TGIF1, THADA, THRB, THRSP, THSD7A, THSD7B, TIAM1, TIMM10B, TINAG, TJP1, TLE1, TLE3, TLE4, TLR4, TM7SF3, TMC1, TMED10, TMEFF2,
TMEM100, TMEM106B, TMEM126B, TMEM135, TMEM140, TMEM163, TMEM164, TMEM17, TMEM170B, TMEM182, TMEM192, TMEM196, TMEM33, TMEM53, TMEM59, TMEM63A, TMEM68, TMEM79, TMPO, TMSB4X, TMTC2, TMX1, TNFAIP8, TNFRSF17, TNFRSF1A,
TNFSF11, TNFSF13B, TNIK, TNNI3K, TNP1, TNR, TNS1, TOLLIP, TOM1L2, TOX, TOX3, TP63, TPD52L1, TPH1, TPK1, TPO, TPP2, TPRG1, TRAFD1, TRAK1, TRAK2, TRANK1, TRAPPC6B, TRDN, TRH,
TRHDE, TRIB2, TRIM2, TRIM24, TRIM72, TRIML2, TRMT5, TRPC3, TRPC6, TRPC7, TRPM3, TRUB1, TRUB2, TSC22D1, TSC22D2, TSC22D3, TSEN15, TSG101, TSGA10, TSHR, TSLIG3A, TSPAN11, TSPAN12, TSPAN3, TTI1,
TTR, TUBB2B, TUBB3, TUBB6, TUBGCP3, TUBGCP5, TUT1, TWF1, TXNL1, TYRP1, TYW5, UBASH3B, UBE2D2, UBE2D3, UBE3A, UBN2, UBTD1, UBTF, UCHL3, UCHL5, UCK2, UCMA, UGT8, UNCX, URM1,
USP15, USP25, USP31, USP40, USP46, USP47, UTP18, UTRN, VAC14, VCL, VEPH1, VGLL2, VIM, VLDLR, VPS13B, VPS37B, VPS45, VPS50, VTA1, VTI1A, VWA3A, VWA5B1, VWC2L, WARS2, WBP4,
WDFY2, WDFY3, WDR1, WDR3, WDR7, WDR75, WDSUB1, WHRN, WNT2B, WNT5A, WNT7B, WWC2, WWP1, WWP2, WWTR1, XKR5, XPNPEP1, XPO4, XPR1, XRCC4, XRCC5, XRN2, XRRA1, XTBD1, YIPF1,
YIPF7, ZBTB1, ZBTB10, ZBTB14, ZBTB20, ZBTB37, ZBTB38, ZBTB43, ZC3H14, ZCCHC12, ZDHHC2, ZDHHC21, ZEB1, ZEB2, ZFAND3, ZFAT, ZFP36L1, ZFP64, ZFYVE1, ZIC1, ZKSCAN3, ZMAT4, ZNF322, ZNF365, ZNF385B,
ZNF438, ZNF507, ZNF516, ZNF521, ZNF608, ZNF622, ZNF706, ZNHIT6, ZSWIM2

Gene list: OLIG2-23332759-OLIGODENDROCYTES-MOUSE
Study: PMID:23332759
